ICD10:C67
Homo sapiens, DISEASES (Jensen lab), knowledge channel; confidence from 1 to 5

Genes annotated directly: confidence 5, MedlinePlus (27):
- ARID1A (AT-rich interaction domain 1A)
- ATM (ATM serine/threonine kinase)
- CCNE1 (cyclin E1)
- CDKN1A (cyclin dependent kinase inhibitor 1A)
- CDKN2A (cyclin dependent kinase inhibitor 2A)
- CREBBP (CREB binding lysine acetyltransferase)
- ELF3 (E74 like ETS transcription factor 3)
- EP300 (EP300 lysine acetyltransferase)
- ERBB2 (erb-b2 receptor tyrosine kinase 2)
- FAT1 (FAT atypical cadherin 1)
- FGFR3 (fibroblast growth factor receptor 3)
- HRAS (HRas proto-oncogene, GTPase)
- KDM6A (lysine demethylase 6A)
- KMT2A (lysine methyltransferase 2A)
- KMT2B (lysine methyltransferase 2B)
- KMT2C (lysine methyltransferase 2C)
- KMT2D (lysine methyltransferase 2D)
- MDM2 (MDM2 proto-oncogene)
- PIK3CA (phosphatidylinositol-4,5-bisphosphate 3-kinase catalytic subunit alpha)
- PTEN (phosphatase and tensin homolog)
- RAC1 (Rac family small GTPase 1)
- RAF1 (Raf-1 proto-oncogene, serine/threonine kinase)
- RB1 (RB transcriptional corepressor 1)
- RHOB (ras homolog family member B)
- SPTAN1 (spectrin alpha, non-erythrocytic 1)
- STAG2 (STAG2 cohesin complex component)
- TP53 (tumor protein p53)
